DNA recombination
Candida albicans SC5314, Gene Ontology annotations

Any process in which a new genotype is formed by reassortment of genes resulting in gene combinations different from those that were present in the parents. In eukaryotes genetic recombination can occur by chromosome assortment, intrachromosomal recombination, or nonreciprocal interchromosomal recombination. Interchromosomal recombination occurs by crossing over. In bacteria it may occur by genetic transformation, conjugation, transduction, or F-duction.

Identifier: GO:0006310
Parent terms: is a DNA metabolic process
Child terms with annotated genes: recombinational repair (42); DNA strand displacement (1); mitotic recombination (12); homologous recombination (30); DNA strand invasion (4)
Aspect: biological process
Evidence codes: IBA biological aspect of ancestor; IEA electronic annotation; IMP mutant phenotype; ISS sequence or structural similarity

Genes annotated directly (3):
- CAALFM_C304740CA (DNA topoisomerase 3): involved in, IBA
- CCE1 (cruciform cutting endonuclease): acts upstream of or within, ISS PMID:10825168
- SPO11 (Spo11p): acts upstream of or within, IMP PMID:18462019

Genes annotated directly: acts upstream of or within, IEA (6):
LIG4, RFA1, RFA2, RFA3, SGS1, YKU80

Further genes annotated to more specific terms (58):
CDC46, MPH1, MCM3, CDC54, HMI1, RAD57, CAALFM_C500230CA, RAD51, SEM1, CAALFM_C400460CA, CAALFM_C600540WA, RAD1, CAALFM_C304040WA, RAD50, MRE11, MEC3, RDH54, MCD1, CAALFM_C504790CA, CAALFM_C305010CA, SMC5, POL1, CAALFM_CR03340CA, CAALFM_C112840WA, PPH3,
PSF2, MCM2, RAD10, MCM6, REV3, CDC45, CDC47, CAALFM_C107610CA, CAALFM_C600770CA, RAD52, TOP2, REC8, SLD5, MSH2, CAALFM_CR01790CA, CAALFM_C402820WA, CAALFM_C107980CA, CAALFM_C207530CA, MSH3, DLH1, CDC28, CAALFM_C112830CA, CAALFM_CR10180WA, RAD59, YBL053,
SMC6, MMS21, CAALFM_C407220CA, TEL1, CAALFM_C406150CA, RAD54, MGM101, SKP1
